Organism: Arabidopsis thaliana
Source: Gene Ontology annotations
Aspect: biological process
Evidence codes: IEA electronic annotation

Genes annotated directly: involved in, IEA (5):
- AT2G43240 (Nucleotide-sugar transporter family protein)
- AT4G35335 (Nucleotide-sugar transporter family protein)
- AT5G41760 (Nucleotide-sugar transporter family protein)
- AT5G65000 (Nucleotide-sugar transporter family protein)
- UTR6 (UDP-galactose transporter 6)

Further genes annotated to more specific terms (20):
- ALS3 (aluminum sensitive 3)
- AT1G06470 (Nucleotide/sugar transporter family protein)
- AT1G06890 (nodulin MtN21 /EamA-like transporter family protein)
- AT1G21070 (Nucleotide-sugar transporter family protein)
- AT1G34020 (Nucleotide-sugar transporter family protein)
- AT1G76670 (Nucleotide-sugar transporter family protein)
- AT1G77610 (EamA-like transporter family protein)
- AT2G28315 (Nucleotide/sugar transporter family protein)
- AT2G30460 (Nucleotide/sugar transporter family protein)
- AT4G09810 (Nucleotide-sugar transporter family protein)
- AT4G32272 (Nucleotide/sugar transporter family protein)
- AT5G42420 (Nucleotide-sugar transporter family protein)
- AT5G55950 (Nucleotide/sugar transporter family protein)
- AT5G57100 (Nucleotide/sugar transporter family protein)
- GONST5 (golgi nucleotide sugar transporter 5)
- NST-K1 (nucleotide sugar transporter-KT 1)
- UTR1 (UDP-galactose transporter 1)
- UTR2 (UDP-galactose transporter 2)
- UTR3 (UDP-galactose transporter 3)
- UTr7 (UDP-N-acetylglucosamine (UAA) transporter family)

GO term: pyrimidine nucleotide-sugar transmembrane transport
The process in which a pyrimidine nucleotide-sugar is transported across a membrane. Pyrimidine nucleotide-sugars are pyrimidine nucleotides in glycosidic linkage with a monosaccharide or monosaccharide derivative.
Identifier: GO:0090481
Synonyms: pyrimidine nucleotide-sugar membrane transport
Parent terms: is a nucleotide-sugar transmembrane transport
Child terms with annotated genes: UDP-glucose transmembrane transport (8); UDP-N-acetylgalactosamine transmembrane transport (1); UDP-xylose transmembrane transport (5); UDP-galactose transmembrane transport (12); UDP-N-acetylglucosamine transmembrane transport (2)
